AKNA (AT-hook transcription factor)
Homo sapiens, ChEA3 tissue library, adipose

Content: genes co-expressed with the factor in samples of this tissue

Co-expressed genes (300):
HECTD4, SZT2, DNHD1, PTPRS, RNF213, ZZEF1, UVSSA, VPS13D, SPEN, KMT2C, UBR4, SYNE3, HERC1, KMT2D, RALGAPA2, PLEKHM1P1, KANSL1, SMG1, FCRL5, EHMT1, CREBBP, ZFYVE26, SCART1, HTT, EP300,
MDM4, TMEM63A, USP36, TLN2, SYNE2, ZNF264, SMG1P3, ACAP1, SPATA31G1, TRRAP, STAG3, FAM193A, SECISBP2, NPIPB4, ERVW-1, NRDE2, HERC2, PRRC2B, CCDC88B, EP400P1, PLEKHM1, MYCBP2, KMT2A, ASH1L, PCNT,
ARHGAP26, TIGD1, DOCK8, CFLAR, ZNF276, TEP1, SIDT1, MPV17L, LPP, NUMA1, RREB1, SLFN12L, ARID1B, AHNAK, SMG1P1, TNS1, ZSCAN25, BAZ2A, KALRN, ADAM32, ZBTB16, ANO2, DIDO1, CARINH, SMG1P5,
KIF13B, TLN1, ZNF142, CCDC88C, SIN3A, SSH2, VNN3P, ZNF592, SYNRG, ZBP1, SPTBN1, ALMS1, HSPG2, MED13L, INPP4A, KMT2E, WDFY4, ADGB, NBEAL2, NFX1, RP11-646I6.3, KIF1B, PPP1R12B, RLIMP1, TUT4,
KDM3B, ZNF471, RP11-536C10.3, HUWE1, SMARCC2, CLEC16A, MECP2, SFSWAP, AP000347.2, MICAL3, AGO3, ZNF814, UTRN, CCDC169, ZNF460, LYST, ARHGEF11, FBXO15, TREH, WNK1, LRP1, KLC1, ARHGAP31, RELL1, CCDC85C,
PLXNA4, RP11-124L9.2, SLC22A25, BCAS3, WDFY3, SRRM2, ERICH1, ZNF236, MTHFR, NUP214, ZNF407, MED12, MAP3K14, POLR2J3, RGPD5, DDHD1, POLE, CCSER1, CDC42BPB, EP400, RDH16, MAML1, RP11-9J18.1, INO80D, PNRC1,
RP11-188C12.2, DIP2C-AS1, RP11-15J10.8, ATAD2B, TPH2, HIPK2, BAZ2B, NOTCH2NLA, BTBD18, RP11-484L7.2, BRD10, TMEM14EP, B4GALNT2, RP11-453N18.1, BLTP1, SRCAP, ATF7IP, CLASP1, LARP4B, DIP2A, JMJD1C, MACF1, MAST4, PHLDB1, CHD6,
NBPF19, CCDC30, RPS20P22, AP000769.1, STARD9, MKRN5P, ZNF609, NOTCH1, ARHGAP15, IGFL4, RP11-274B21.1, TNXB, ARHGAP45, INPP5D, ALPK1, CHP2, KLHDC4, VPS13C, KAT6A, WTIP, RP1-76C18.1, CYP46A1, CYTH1, BICRAL, WDFY2,
PIK3CG, GATAD2B, ZBTB37, REL, ATP11A, HIVEP1, ZEB2, RERE, VWF, MPRIP, CTD-2554C21.2, ZNF442, SARM1, PRPF8, WASH5P, UBAP1L, KIAA0825, LRRC37A4P, CORO7, PPP1R26P1, KDM5A, INSR, SPATA6L, USF3, MCM9,
TTC34, HELZ, NF1, TCAF2, KLRD1, GON4L, KDM2A, BIRC6, SIK2, CFAP69, NFKBID, AKAP13, CBFA2T2, CXCR6, KDM4C, RP11-320P11.1, SPG11, AFF1, ACACB, SEC16A, NCOA1, TAF8, ATP9A, KIF21B, ACSM2A,
LHFPL5, DNAH1, CYB5R5, ITK, FRYL, PREX1, POTEC, SMAD2, TULP4, SMCR8, SP1, AL136097.1, SHPRH, NFIA, SNX29, RP11-386I23.1, ANKRD36B, TNS2, RP11-454F8.2, VPS13B, MYORG, AKR1B15, SERPINA10, RP11-749H20.3, BRD4,
ZXDC, NFATC1, PI4KA, PRDM15, NHSL2, CAP2P1, CHD9, DMD, CRYBG3, RAPGEF1, AC073333.1, GIGYF2, SLC2A3P2, MIDEAS, STAB1, ASXL1, PRDM2, DENND1A, CBL, CSMD3, PSMD10P1, DOCK2, IGF2R, GPR18, DDX3P1
